defense response to bacterium (GO:0042742)
Caenorhabditis elegans, WormEnrichr library GO Biological Process AutoRIF Predicted zscore

Set type: genes predicted for the term from their co-expression with genes already linked to it

Genes (200):
abts-3, ace-2, acs-17, acy-3, aex-3, atgp-1, B0198.3, bam-2, bar-1, blmp-1, C07E3.3, C11E4.6, C14A4.12, C26D10.6, C34F6.10, camt-1, catp-1, catp-7, cdh-1, ceh-18, cest-26, clip-1, clp-4, cpna-1, ctl-2,
daf-12, daf-5, dapk-1, deb-1, dep-1, dlk-1, dmd-6, dnbp-1, dyc-1, dyn-1, eat-17, egl-10, egl-15, egl-19, egl-44, egl-8, eps-8, ets-4, exc-5, exc-7, F13D11.4, F13D2.1, F14B8.5, F21D12.3, F26F12.3,
F28C1.3, F32B5.6, F32B5.7, F40A3.1, F43B10.1, F46G10.2, F54D1.6, F55H12.3, fdgt-1, fln-2, frm-3, frm-7, fut-8, gei-1, gfrl-1, gid-2, gpcp-1, H10E21.5, hda-4, hif-1, hir-1, hlb-1, hlh-30, ifbp-1, ifo-1,
igeg-1, inx-1, ipla-7, itx-1, jph-1, jun-1, K02A6.3, K05F1.6, kcc-2, kin-1, kin-2, kin-29, klc-2, klf-1, klp-4, lec-3, let-756, lev-10, lfe-2, lim-9, lin-14, lin-17, lin-18, lin-2, lin-59,
lron-3, M04C3.1, maph-1.1, mbl-1, mdl-1, mef-2, mfsc-1, mig-39, mlk-1, mpz-1, mrp-1, ncr-1, ncs-2, nep-2, nep-21, nep-26, nfki-1, nhr-1, nhr-14, nhr-3, nhr-41, nhr-45, nhr-5, nhr-88, nhx-4,
nrfl-1, nrx-1, oac-46, olrn-1, par-1, pat-12, pde-4, pde-6, pes-4, pes-7, pitp-1, plc-1, plc-2, prk-2, pry-1, ptp-1, ptp-3, R11F4.1, ras-1, rbc-1, rig-6, rskn-2, saeg-1, sem-4, shn-1,
slo-1, sma-9, soc-2, spv-1, srr-4, sup-37, syx-2, T01E8.1, T12A7.2, T13H5.1, T19D12.6, T23F2.2, T28D6.4, tag-343, tax-6, tep-1, tmem-184, toe-4, tom-1, tpa-1, tps-1, tps-2, tub-2, twk-8, unc-103,
unc-13, unc-14, unc-2, unc-36, unc-43, unc-44, unc-49, unc-51, unc-53, unc-64, unc-73, unc-82, unc-83, unc-9, unk-1, vhp-1, W05B5.1, W06H8.6, wdr-62, xbx-5, Y43E12A.2, Y43F8C.3, ZC190.4, zfh-2, ZK470.2
